tricuspid valve morphogenesis (GO:0003186)
Rattus norvegicus, miEAA, GO Annotations indirect mature

microRNAs (2):
rno-miR-99a-5p, rno-miR-494-3p
